# Oxyphilic Adenoma

Organism: Homo sapiens
Source: Enrichr library DisGeNET
Set type: genes associated with a disease
Resource: https://www.disgenet.org

Genes (66):
PTGS2, DES, VCAM1, MIR141, REXO1, S100A1, ABCB1, CLDN8, MAL2, BHD, CAV1, SLC2A2, PPRC1, PRL, EGLN2, SLC2A1, SCG3, BRAF, TSHR, KITLG, CD44, RASSF1, CDH16, SLC2A4, ESR1,
MIR139, NR3C1, MIR200B, KLK7, TP53, PVALB, BRD2, MCM2, PAX2, HMMR, KRT7, CLDN7, MSMB, CDH1, KIT, XRCC1, HYAL4, TMPRSS13, FLCN, MST1, VHL, MITF, PROM2, MIR221, MIR210,
TBC1D9, AP1M2, PRSS8, ZFP42, TFEB, MIR21, LMLN, SLC25A5, AMACR, CD82, POMC, MIR200C, MIR155, GAS6, CD9, DERL1
